Organism: Homo sapiens
Source: Blood transcription modules (Li and others, 2014)

Genes (20):
- GAB1 (GRB2 associated binding protein 1)
- NAV1 (neuron navigator 1)
- ALOX12 (arachidonate 12-lipoxygenase, 12S type)
- SEMA6A (semaphorin 6A)
- PROS1 (protein S)
- PTK2 (protein tyrosine kinase 2)
- KIF26A (kinesin family member 26A)
- CCN2 (cellular communication network factor 2)
- GP6 (glycoprotein VI platelet)
- ESAM (endothelial cell adhesion molecule)
- SELP (selectin P)
- TPM1 (tropomyosin 1)
- HBEGF (heparin binding EGF like growth factor)
- ITGB3 (integrin subunit beta 3)
- TNS1 (tensin 1)
- MPP1 (MAGUK p55 scaffold protein 1)
- PDGFA (platelet derived growth factor subunit A)
- CD9 (CD9 molecule)
- CALD1 (caldesmon 1)
- COL5A1 (collagen type V alpha 1 chain)

Module: cell movement, Adhesion & Platelet activation (M30)
